Organism: Gallus gallus
Source: Gene Ontology annotations
Aspect: biological process
Evidence codes: ISS sequence or structural similarity

Genes annotated directly (1):
- RHO (rhodopsin): involved in, ISS

Further genes annotated to more specific terms (1):
- GNAT2 (G protein subunit alpha transducin 2)

GO term: G protein-coupled opsin signaling pathway
A G protein-coupled receptor signaling pathway that starts with an opsin being activated by a photon, and ending with the light signal being trasmitted through the synapses. The signal can be transmitted via different Galpha subunits types: Go, Gs, Gq, and Gt.
Identifier: GO:0016056
Synonyms: G protein-mediated opsin signaling pathway; rhodopsin mediated phototransduction; rhodopsin mediated signalling pathway; rhodopsin signaling
Parent terms: is a G protein-coupled receptor signaling pathway; is a phototransduction; is a cellular response to light stimulus; part of phototransduction, visible light
Child terms with annotated genes: transducin-mediated opsin signaling pathway (2)
